Disease: palmoplantar keratoderma, nonepidermolytic, focal or diffuse
Species: Homo sapiens
Database: GenCC gene-disease validity submissions
Identifier: MONDO:0014327

Genes (1):
- KRT6C (keratin 6C): moderate (autosomal dominant, Ambry Genetics); strong (autosomal dominant, Genomics England PanelApp); strong (autosomal dominant, Labcorp Genetics (formerly Invitae)) PMID:19609311 PMID:21801157; supportive (autosomal dominant, Orphanet) PMID:19609311 PMID:21801157; 1 more
